# negative regulation of phosphate metabolic process

Organism: Homo sapiens
Source: Harmonizome dataset GO Biological Process Annotations 2023
Set type: biological process
Association: gene-biological process associations from curated gene annotations
Measurement: association by literature curation

Any process that stops, prevents, or reduces the frequency, rate or extent of the chemical reactions and pathways involving phosphates. (Gene Ontology, GO_0045936)

Genes (21):
- UXT (ubiquitously expressed prefoldin like chaperone)
- PLEK (pleckstrin)
- BMP7 (bone morphogenetic protein 7)
- ANKLE2 (ankyrin repeat and LEM domain containing 2)
- CDKN2C (cyclin dependent kinase inhibitor 2C)
- TESK1 (testis associated actin remodelling kinase 1)
- INHBA (inhibin subunit beta A)
- CDKN2D (cyclin dependent kinase inhibitor 2D)
- CDKN1B (cyclin dependent kinase inhibitor 1B)
- CDKN2B (cyclin dependent kinase inhibitor 2B)
- CDKN1C (cyclin dependent kinase inhibitor 1C)
- BMP4 (bone morphogenetic protein 4)
- INPP5K (inositol polyphosphate-5-phosphatase K)
- PRKRIP1 (PRKR interacting protein 1)
- SIRT1 (sirtuin 1)
- CDKN1A (cyclin dependent kinase inhibitor 1A)
- ROCK1 (Rho associated coiled-coil containing protein kinase 1)
- CDKN2A (cyclin dependent kinase inhibitor 2A)
- CDA (cytidine deaminase)
- INHA (inhibin subunit alpha)
- DYNLL1 (dynein light chain LC8-type 1)

Link: http://amigo.geneontology.org/amigo/term/GO_0045936
